Organism: Rattus norvegicus
Source: miEAA, miRWalk GO mature

microRNAs (1):
- rno-miR-1-3p

microRNA set: GO0006281 dna repair
